# CD4-positive, alpha-beta T cell costimulation

Organism: Sus scrofa
Source: Gene Ontology annotations
Aspect: biological process
Evidence codes: IEA electronic annotation

The process of providing, via surface-bound receptor-ligand pairs, a second, antigen-independent, signal in addition to that provided by the T cell receptor to augment CD4-positive, alpha-beta T cell activation.

Genes annotated directly (1):
- CD81 (CD81 molecule): involved in, IEA

Identifier: GO:0035783
Synonyms: CD4-positive, alpha beta T cell costimulation
Parent terms: is a T cell costimulation; is a positive regulation of CD4-positive, alpha-beta T cell activation
